Gene set: HP_BLEPHARITIS
Species: Homo sapiens
Database: MSigDB 2026.2.Hs, Human Phenotype Ontology
Description: Blepharitis. Inflammation of the eyelids. [https://orcid.org/0000-0002-0736-9199]
Exact source: HP:0000498

Members (67):
ALOX12B, TERT, DDB2, GATA1, UROS, PLCD1, XPA, ACD, SREBF1, ERCC5, PLXND1, RTEL1, TBX4, ATP2A2, CST6, WAS, WRAP53, SPINK5, MAU2, CTC1, ERCC2, MSMO1, TERC, ST14, RAD21,
LIPN, ERCC3, TRAF3IP2, SLC39A4, REV3L, SMC1A, ARPC1B, MBTPS2, BRD4, PIGN, USB1, NOP10, ERCC4, TINF2, LRP1, ASPRV1, ALDH3A2, GJB2, TP63, XPC, PARN, DKC1, NHP2, NPM1, HDAC8,
GJB6, ABCA12, SAT1, UROD, EXTL3, IKZF2, SULT2B1, ALOXE3, NIPBL, CACHD1, SDR9C7, TGM1, SMC3, ADAM17, TYMS, NIPAL4, CYP4F22
